Organism: Caenorhabditis elegans
Source: Gene Ontology annotations
Aspect: molecular function
Evidence codes: IBA biological aspect of ancestor

Genes annotated directly: enables, IBA (4):
- dgat-2 (Acyltransferase)
- dgtr-1 (Acyltransferase)
- K07B1.4 (Acyltransferase)
- Y53G8B.2 (Acyltransferase)

GO term: diacylglycerol O-acyltransferase activity
Catalysis of the reaction: acyl-CoA + 1,2-diacylglycerol = CoA + triacylglycerol.
Identifier: GO:0004144
Parent terms: is a acylglycerol O-acyltransferase activity
